Organism: Danio rerio
Source: Alliance of Genome Resources disease annotations
Evidence codes: IEA electronic annotation

Associated genes (1):
- elmod3 (ELMO domain containing 3): implicated via orthology, IEA based on ELMOD3 (Hsa)

Disease: autosomal dominant nonsyndromic deafness 81
An autosomal dominant nonsyndromic deafness that has material basis in heterozygous mutation in the ELMOD3 gene on chromosome 2p11.
Identifier: DOID:0070608
Synonyms: autosomal dominant deafness 81; DFNA81; HEARING LOSS, AUTOSOMAL DOMINANT 81
Parent terms: is a autosomal dominant nonsyndromic deafness
